# galactosylgalactosylglucosylceramide beta-D-acetylgalactosaminyltransferase activity

Organism: Sus scrofa
Source: Gene Ontology annotations
Aspect: molecular function
Evidence codes: IEA electronic annotation; ISS sequence or structural similarity

Catalysis of the reaction: UDP-N-acetyl-D-galactosamine + alpha-D-galactosyl-(1->4)-beta-D-galactosyl-(1->4)-beta-D-glucosylceramide = UDP + beta-N-acetyl-D-galactosaminyl-(1->3)-alpha-D-galactosyl-(1->4)-beta-D-galactosyl-(1->4)-beta-D-glucosylceramide.

Genes annotated directly (1):
- B3GALNT1 (beta-1,3-N-acetylgalactosaminyltransferase 1): enables, IEA; ISS

Identifier: GO:0047273
Synonyms: globotriosylceramide beta-1,6-N-acetylgalactosaminyltransferase activity
Parent terms: is a acetylgalactosaminyltransferase activity
